# PMC10119310-41598 2023 33059 MOESM4 ESM.xlsx-KEGG-geneset-RIPK1 RIPK1

Organism: Homo sapiens
Source: Enrichr library Rummagene kinases
Set type: gene sets mined from supplementary tables of open-access papers
Resource: https://rummagene.com/

Genes (193):
ITGA2B, FADD, EPB41L3, CCL4L1, PRKAG2, IRAG1, ITGA9, NCBP1, PLA2G6, IL4I1, GLUD2, STAM, ACY3, RAC2, ADH1A, MECOM, TNFSF14, HK1, IFNA6, ARHGEF7, OR52K1, BUD23, CTSW, HADH, MTHFD1L,
PRKAA2, GRM1, TACR3, ICOS, LMNA, ACTN1, RARS2, SC5D, PRKCA, MAPK10, ADSS2, ADH1B, MAN2C1, FUT2, SCNN1A, PAPSS2, IFNA13, RAD51, ADRA2C, GLA, POLR1D, PECR, ADH5, UGT1A8, APC2,
EIF4EBP1, VAMP3, RPS12, AKT2, CETN2, GRIN1, PFKFB3, HK2, ANAPC10, BRAF, PRKCD, GOT1, ROCK1, SLC27A1, IFNA16, STIP1, ABLIM3, ABCD4, TKTL2, ACAT1, IFNA2, WNT11, ATP6V1G2, NT5C1B-RDH14, IFNA17,
IKBKB, ITGA4, HGSNAT, ACAT2, IFNA1, COASY, H2AC21, FMO4, DVL3, GLUD1, UGT1A7, IMPDH2, PRKCG, IFNA4, ACHE, CACNG8, IFNA21, DAD1, NKX6-1, ACAA2, PTK2, LSM6, ADGRB1, VEGFC, INPP5A,
SDHD, NOD1, CCL4, EHHADH, IFNA5, SULT1A4, FGF3, AGTR2, UXS1, INPP5D, IFNA8, FCGR1A, HMGCL, IFNG, IFNA14, SULT1A1, CXADR, CLOCK, CCL27, UGT1A10, AKR1C1, AKR1C2, PSMA5, POLR1B, OR52K2,
FZD8, GSTZ1, NT5C1B, PPP3CC, AMACR, RPS6KA6, BLVRB, RHEB, HLA-DMB, SULT1A3, IGF1R, GADD45G, SHC4, DHDDS, ATP2A3, AIM2, PLAUR, XRCC6, ALDH9A1, ADCY5, UGCG, UGT1A9, ATP6V0B, ALDH6A1, GLUL,
CHST4, IFNA7, THBS4, HSPA5, TAF4, PIGZ, TGFA, ADH1C, FUT2BP, POLD3, MAP2K1, ELOB, ETV6, SHMT1, DCTN2, GALNT9, ACOX3, AKR1C4, FCGR1BP, ANAPC1, TNF, CHST15, IFNA10, HS6ST2, RFC4,
MTOR, MTMR1, JUP, ST8SIA1, MAP3K3, INPP4A, GTF2B, CCL4L2, MT-CO3, CYP2C18, SMS, SULT1A2, INS, CACNA1A, MGST2, AKR1C3, MTHFD1, PSEN1

Study: PMC10119310
